gga-miR-1814
Gallus gallus, miRDB v6.0

Method: targets predicted by MirTarget, scored from 50 to 100; a score above 80 is most likely real

Predicted targets, score 80 to 90 (28):
- ARRDC3 (arrestin domain containing 3)
- BCO1 (beta-carotene oxygenase 1)
- BHLHE40 (basic helix-loop-helix family member e40)
- C2CD2 (C2 calcium dependent domain containing 2)
- CADM2 (cell adhesion molecule 2)
- CCSER1 (coiled-coil serine rich protein 1)
- CTSO (cathepsin O)
- FBN1 (fibrillin 1)
- GAS1 (growth arrest specific 1)
- GORASP2 (golgi reassembly stacking protein 2)
- GPR171 (G protein-coupled receptor 171)
- IFT80 (intraflagellar transport 80)
- IRX4 (iroquois homeobox 4)
- ITPR2 (inositol 1,4,5-trisphosphate receptor type 2)
- KAT2B (lysine acetyltransferase 2B)
- KPNB1 (karyopherin subunit beta 1)
- MLLT3 (MLLT3, super elongation complex subunit)
- PTBP1 (polypyrimidine tract binding protein 1)
- RAB5C (RAB5C, member RAS oncogene family)
- RALGAPB (Ral GTPase activating protein non-catalytic beta subunit)
- RBM10 (RNA binding motif protein 10)
- RNASEH1 (ribonuclease H1)
- STAG2 (stromal antigen 2)
- TRERF1 (transcriptional regulating factor 1)
- UBE2Z (ubiquitin conjugating enzyme E2 Z)
- WDR41 (WD repeat domain 41)
- WDSUB1 (WD repeat, sterile alpha motif and U-box domain containing 1)
- XKR6 (XK related 6)

Predicted targets, score 90 to 100 (7):
- ADAMTS6 (ADAM metallopeptidase with thrombospondin type 1 motif 6)
- ANTXR2 (ANTXR cell adhesion molecule 2)
- FBXW7 (F-box and WD repeat domain containing 7)
- L3MBTL3 (L3MBTL histone methyl-lysine binding protein 3)
- MXI1 (MAX interactor 1, dimerization protein)
- SAMD9L (sterile alpha motif domain containing 9 like)
- USP34 (ubiquitin specific peptidase 34)

Transcript models since retired from RefSeq, score 80 or more (22):
XM_001233227, XM_004943515, XM_015282324, XM_015284132, XM_015284133, XM_015284134, XM_015284135, XM_015284136, XM_015286040, XM_015288651, XM_015289212, XM_015290156, XM_015291767, XM_015291768, XM_015291769, XM_015291770, XM_015292439, XM_015292519, XM_015292523, XM_015292524, XM_015295865, XM_416217
